Organism: Homo sapiens
Source: Human Protein Atlas (part 2 of 2)

Genes, continued:
- MMP28: (cell type enhanced, 34.4 nCPM)
- MMP7: (cell type enhanced, 321.8 nCPM)
- MOAP1: (cell type enhanced, 8.6 nCPM)
- MOB1B: (cell type enhanced, 328.9 nCPM)
- MOSMO: (cell type enhanced, 64.0 nCPM)
- MPPED2 (metallophosphoesterase domain containing 2): (cell type enhanced, 582.9 nCPM)
- MRM1: (cell type enhanced, 4.4 nCPM)
- MRM2: (cell type enhanced, 7.5 nCPM)
- MRNIP: (cell type enhanced, 32.6 nCPM)
- MROH6 (maestro heat like repeat family member 6): (cell type enhanced, 7.8 nCPM)
- MRPL45: (cell type enhanced, 20.9 nCPM)
- MRPS12 (mitochondrial ribosomal protein S12): (cell type enhanced, 8.3 nCPM)
- MRPS18B: (cell type enhanced, 17.9 nCPM)
- MRPS6: (cell type enhanced, 290.5 nCPM)
- MTARC1: (cell type enhanced, 17.4 nCPM)
- MTMR10: (cell type enhanced, 177.0 nCPM)
- MTMR9: (cell type enhanced, 32.2 nCPM)
- MTR: (cell type enhanced, 503.8 nCPM)
- MUC20: (cell type enhanced, 6.9 nCPM)
- MUC4: (cell type enhanced, 9.6 nCPM)
- MUC6: (cell type enhanced, 8.0 nCPM)
- MUTYH: (cell type enhanced, 7.8 nCPM)
- MXRA5: (cell type enhanced, 68.3 nCPM)
- MYO19: (cell type enhanced, 40.0 nCPM)
- MYO3B: (cell type enhanced, 465.7 nCPM)
- NAGLU: (group enriched, 13.3 nCPM)
- NAIP: (cell type enhanced, 66.0 nCPM)
- NANOG: (cell type enhanced, 1.5 nCPM)
- NAPEPLD: (cell type enhanced, 130.8 nCPM)
- NBEAL2: (cell type enhanced, 95.4 nCPM)
- NBPF19: (cell type enhanced, 31.8 nCPM)
- NECAP1: (cell type enhanced, 9.6 nCPM)
- NEIL2: (cell type enhanced, 7.4 nCPM)
- NEU1 (neuraminidase 1): (cell type enhanced, 11.1 nCPM)
- NFAT5: (cell type enhanced, 1386.3 nCPM)
- NFKBIL1: (cell type enhanced, 8.3 nCPM)
- NIPA1 (NIPA magnesium transporter 1): (cell type enhanced, 25.9 nCPM)
- NIPAL1: (cell type enhanced, 118.8 nCPM)
- NLRP7: (cell type enhanced, 1.3 nCPM)
- NOS1AP: (cell type enhanced, 339.9 nCPM)
- NOX5: (cell type enhanced, 5.6 nCPM)
- NPAP1: (cell type enhanced, 11.7 nCPM)
- NPAS2: (cell type enhanced, 340.7 nCPM)
- NPIPA5 (nuclear pore complex interacting protein family member A5): (cell type enhanced, 2.1 nCPM)
- NPIPA8: (cell type enhanced, 1.9 nCPM)
- NPIPB12: (group enriched, 2.0 nCPM)
- NPIPB13: (cell type enhanced, 13.2 nCPM)
- NPIPB3: (cell type enhanced, 4.2 nCPM)
- NPIPB5: (group enriched, 50.3 nCPM)
- NR1H4: (cell type enhanced, 82.3 nCPM)
- NRL: (cell type enhanced, 12.3 nCPM)
- NRM: (cell type enhanced, 1.1 nCPM)
- NSF: (cell type enhanced, 147.3 nCPM)
- NTN4: (cell type enhanced, 634.5 nCPM)
- NTSR1: (cell type enhanced, 5.3 nCPM)
- NUDT4B: (cell type enhanced, 1.6 nCPM)
- NUP160: (cell type enhanced, 59.9 nCPM)
- NYAP1: (cell type enhanced, 17.8 nCPM)
- OCLN: (cell type enhanced, 52.3 nCPM)
- OR2A42: (cell type enhanced, 1.0 nCPM)
- ORAI1: (cell type enhanced, 3.7 nCPM)
- OTUD1 (OTU deubiquitinase 1): (cell type enhanced, 4.4 nCPM)
- PALM3: (group enriched, 27.2 nCPM)
- PAM16: (cell type enhanced, 16.7 nCPM)
- PAOX: (group enriched, 9.6 nCPM)
- PAPPA (pappalysin 1): (cell type enhanced, 731.4 nCPM)
- PAQR5: (cell type enhanced, 80.2 nCPM)
- PARN: (cell type enhanced, 90.3 nCPM)
- PAX2: (cell type enhanced, 537.7 nCPM)
- PAX8: (cell type enhanced, 1496.4 nCPM)
- PBX2: (cell type enhanced, 16.0 nCPM)
- PCDH7: (cell type enhanced, 571.0 nCPM)
- PCGF2: (cell type enhanced, 17.6 nCPM)
- PCK2: (cell type enhanced, 8.7 nCPM)
- PDCD6: (cell type enhanced, 39.3 nCPM)
- PDE1A: (cell type enhanced, 940.2 nCPM)
- PDE4D: (cell type enhanced, 4333.3 nCPM)
- PDE7B: (cell type enhanced, 673.2 nCPM)
- PDE8B: (cell type enhanced, 14.5 nCPM)
- PDE9A: (cell type enhanced, 165.5 nCPM)
- PDXDC1: (cell type enhanced, 154.7 nCPM)
- PDZD9: (cell type enhanced, 1.9 nCPM)
- PECR: (cell type enhanced, 93.0 nCPM)
- PEX26: (cell type enhanced, 23.7 nCPM)
- PFDN5: (cell type enhanced, 52.7 nCPM)
- PGGHG: (cell type enhanced, 122.4 nCPM)
- PIEZO1: (cell type enhanced, 115.1 nCPM)
- PIGQ: (cell type enhanced, 69.0 nCPM)
- PIGW: (cell type enhanced, 2.2 nCPM)
- PIK3C2G: (cell type enhanced, 476.5 nCPM)
- PILRB (paired immunoglobin like type 2 receptor beta): (cell type enhanced, 44.7 nCPM)
- PIP4K2B: (cell type enhanced, 21.4 nCPM)
- PKD2: (cell type enhanced, 325.2 nCPM)
- PKHD1: (cell type enhanced, 2022.9 nCPM)
- PLCG2 (phospholipase C gamma 2): (cell type enhanced, 149.9 nCPM)
- PLCL2: (cell type enhanced, 368.6 nCPM)
- PLEKHA2: (cell type enhanced, 271.1 nCPM)
- PLEKHG3: (cell type enhanced, 97.0 nCPM)
- PLEKHG4B: (cell type enhanced, 57.5 nCPM)
- PLEKHM1 (pleckstrin homology and RUN domain containing M1): (cell type enhanced, 27.2 nCPM)
- PLGLB1: (cell type enhanced, 10.5 nCPM)
- POLA2: (cell type enhanced, 11.1 nCPM)
- POLN: (cell type enhanced, 22.2 nCPM)
- POLR2A (RNA polymerase II subunit A): (cell type enhanced, 80.2 nCPM)
- POLR3E: (cell type enhanced, 28.3 nCPM)
- POU3F3: (cell type enhanced, 40.3 nCPM)
- POU3F4: (cell type enhanced, 13.2 nCPM)
- POU5F1: (cell type enhanced, 78.1 nCPM)
- PPIAL4G: (cell type enhanced, 1.1 nCPM)
- PPM1B: (cell type enhanced, 95.7 nCPM)
- PPP1R3B: (cell type enhanced, 17.1 nCPM)
- PPP2R3B: (cell type enhanced, 14.3 nCPM)
- PRDM16: (cell type enhanced, 315.5 nCPM)
- PRKACA: (cell type enhanced, 18.9 nCPM)
- PRKAG1 (protein kinase AMP-activated non-catalytic subunit gamma 1): (cell type enhanced, 25.3 nCPM)
- PRKAG2: (cell type enhanced, 742.2 nCPM)
- PRR3: (cell type enhanced, 11.2 nCPM)
- PRR35: (cell type enhanced, 15.8 nCPM)
- PRSS22: (cell type enhanced, 19.1 nCPM)
- PRTG: (cell type enhanced, 148.4 nCPM)
- PRXL2B: (cell type enhanced, 10.8 nCPM)
- PSEN2: (cell type enhanced, 5.4 nCPM)
- PTBP3: (cell type enhanced, 750.6 nCPM)
- PTEN: (cell type enhanced, 211.2 nCPM)
- PTGER1: (cell type enhanced, 29.1 nCPM)
- PTGR1: (cell type enhanced, 558.7 nCPM)
- PTP4A1: (cell type enhanced, 41.1 nCPM)
- PTPA: (cell type enhanced, 25.6 nCPM)
- PTPN20 (protein tyrosine phosphatase non-receptor type 20): (cell type enhanced, 37.6 nCPM)
- PTPRK (protein tyrosine phosphatase receptor type K): (cell type enhanced, 475.6 nCPM)
- PXYLP1: (cell type enhanced, 118.9 nCPM)
- PYCR3: (cell type enhanced, 2.9 nCPM)
- PYURF: (group enriched, 8.9 nCPM)
- QRICH1: (cell type enhanced, 54.4 nCPM)
- RAB11FIP2: (cell type enhanced, 200.9 nCPM)
- RAB13: (cell type enhanced, 24.5 nCPM)
- RALBP1: (cell type enhanced, 465.3 nCPM)
- RAPGEF3: (cell type enhanced, 114.2 nCPM)
- RASAL1: (cell type enhanced, 175.8 nCPM)
- RASGRP1: (cell type enhanced, 112.0 nCPM)
- RASL11B: (group enriched, 13.6 nCPM)
- RASSF7: (cell type enhanced, 55.2 nCPM)
- RBAK-RBAKDN: (group enriched, 46.8 nCPM)
- RBPMS: (cell type enhanced, 1713.8 nCPM)
- RBSN: (cell type enhanced, 22.9 nCPM)
- RCAN1: (cell type enhanced, 58.6 nCPM)
- RCC2: (cell type enhanced, 32.9 nCPM)
- RDH13: (group enriched, 27.8 nCPM)
- RFX1: (cell type enhanced, 25.9 nCPM)
- RGL2: (cell type enhanced, 24.7 nCPM)
- RGL3: (cell type enhanced, 218.9 nCPM)
- RHBG: (cell type enhanced, 38.3 nCPM)
- RHEX: (cell type enhanced, 330.2 nCPM)
- RHOA: (cell type enhanced, 77.7 nCPM)
- RIGI: (cell type enhanced, 41.1 nCPM)
- RIPPLY3: (cell type enhanced, 2.3 nCPM)
- RNASE10: (cell type enhanced, 12.6 nCPM)
- RNASEH1: (cell type enhanced, 3.6 nCPM)
- RNF125: (cell type enhanced, 25.6 nCPM)
- RNF187 (ring finger protein 187): (cell type enhanced, 10.6 nCPM)
- RNF229 (ring finger protein 229): (cell type enhanced, 5.0 nCPM)
- RNF43: (cell type enhanced, 54.0 nCPM)
- RNF5: (cell type enhanced, 12.4 nCPM)
- RPH3AL: (cell type enhanced, 150.6 nCPM)
- RPS6KA1: (cell type enhanced, 19.4 nCPM)
- RRN3: (cell type enhanced, 22.9 nCPM)
- RXRB: (cell type enhanced, 9.4 nCPM)
- RYBP: (cell type enhanced, 109.9 nCPM)
- SACK1B: (cell type enhanced, 108.7 nCPM)
- SACK1F: (cell type enhanced, 80.8 nCPM)
- SACK1H: (group enriched, 14.2 nCPM)
- SAMD1: (cell type enhanced, 10.1 nCPM)
- SAMD12: (cell type enhanced, 795.3 nCPM)
- SCAMP3: (cell type enhanced, 18.2 nCPM)
- SCAND3: (cell type enhanced, 6.0 nCPM)
- SCARF1: (cell type enhanced, 5.7 nCPM)
- SCIN: (cell type enhanced, 321.9 nCPM)
- SCN2A: (cell type enhanced, 359.5 nCPM)
- SCN3A: (cell type enhanced, 182.9 nCPM)
- SCNN1G: (cell type enhanced, 252.9 nCPM)
- SCRIB (scribble planar cell polarity protein): (cell type enhanced, 16.2 nCPM)
- SDCCAG8: (cell type enhanced, 232.7 nCPM)
- SDHA: (cell type enhanced, 54.1 nCPM)
- SEC14L6: (cell type enhanced, 15.2 nCPM)
- SEMG2: (cell type enhanced, 2.1 nCPM)
- SERTAD4: (cell type enhanced, 6.0 nCPM)
- SESN2 (sestrin 2): (cell type enhanced, 8.8 nCPM)
- SGK2: (cell type enhanced, 37.3 nCPM)
- SGPL1 (sphingosine-1-phosphate lyase 1): (cell type enhanced, 89.7 nCPM)
- SGPP1: (cell type enhanced, 224.7 nCPM)
- SH3BGR: (cell type enhanced, 7.4 nCPM)
- SIM1: (cell type enhanced, 160.3 nCPM)
- SKAP1: (cell type enhanced, 365.8 nCPM)
- SLC12A7 (solute carrier family 12 member 7): (cell type enhanced, 43.8 nCPM)
- SLC14A2 (solute carrier family 14 member 2): (cell type enriched, 4867.6 nCPM)
- SLC16A4: (cell type enhanced, 96.8 nCPM)
- SLC16A5: (cell type enhanced, 242.1 nCPM)
- SLC25A26: (cell type enhanced, 63.3 nCPM)
- SLC25A29: (cell type enhanced, 283.1 nCPM)
- SLC2A6 (solute carrier family 2 member 6): (cell type enhanced, 5.5 nCPM)
- SLC37A4: (cell type enhanced, 6.5 nCPM)
- SLC38A1: (cell type enhanced, 550.6 nCPM)
- SLC38A11: (cell type enhanced, 152.5 nCPM)
- SLC43A2: (cell type enhanced, 56.4 nCPM)
- SLC44A4: (cell type enhanced, 52.8 nCPM)
- SLC45A4: (cell type enhanced, 371.1 nCPM)
- SLC4A11: (cell type enhanced, 94.7 nCPM)
- SLC52A2: (cell type enhanced, 7.8 nCPM)
- SLC6A12: (cell type enhanced, 43.7 nCPM)
- SLC9A2: (cell type enhanced, 85.6 nCPM)
- SLC9A4: (cell type enhanced, 66.9 nCPM)
- SLC9C1: (cell type enhanced, 128.8 nCPM)
- SMARCC2: (cell type enhanced, 57.9 nCPM)
- SMCR8: (cell type enhanced, 5.5 nCPM)
- SMIM10L1: (cell type enhanced, 5.9 nCPM)
- SMIM41 (small integral membrane protein 41): (cell type enhanced, 10.0 nCPM)
- SNX14: (cell type enhanced, 87.6 nCPM)
- SOCS5: (group enriched, 31.9 nCPM)
- SORCS2 (sortilin related VPS10 domain containing receptor 2): (cell type enhanced, 150.9 nCPM)
- SOX5 (SRY-box transcription factor 5): (cell type enhanced, 1356.4 nCPM)
- SPICE1: (cell type enhanced, 44.5 nCPM)
- SPIN4: (cell type enhanced, 1.4 nCPM)
- SPNS1: (cell type enhanced, 12.8 nCPM)
- SPOUT1: (cell type enhanced, 5.3 nCPM)
- SPTBN2: (cell type enhanced, 105.8 nCPM)
- SRD5A3: (cell type enhanced, 5.5 nCPM)
- SRGAP3: (cell type enhanced, 462.3 nCPM)
- SRSF1: (cell type enhanced, 6.1 nCPM)
- SSC4D: (cell type enhanced, 24.3 nCPM)
- SSTR2: (cell type enhanced, 4.6 nCPM)
- ST6GAL1: (cell type enhanced, 794.8 nCPM)
- STING1: (cell type enhanced, 6.2 nCPM)
- STN1: (cell type enhanced, 22.4 nCPM)
- SURF4: (cell type enhanced, 27.6 nCPM)
- SURF6 (surfeit 6): (cell type enhanced, 9.0 nCPM)
- SUSD1: (cell type enhanced, 245.7 nCPM)
- SVOPL: (cell type enhanced, 64.1 nCPM)
- SYNCRIP: (cell type enhanced, 40.1 nCPM)
- SYNJ2BP-COX16: (cell type enhanced, 4.8 nCPM)
- TADA2A: (cell type enhanced, 37.6 nCPM)
- TAF15: (cell type enhanced, 201.2 nCPM)
- TAP1: (cell type enhanced, 7.0 nCPM)
- TAPBP: (cell type enhanced, 56.3 nCPM)
- TBC1D30: (cell type enhanced, 49.5 nCPM)
- TBC1D9B: (cell type enhanced, 34.0 nCPM)
- TBX2: (cell type enhanced, 164.5 nCPM)
- TC2N: (cell type enhanced, 107.3 nCPM)
- TCAF1: (cell type enhanced, 41.7 nCPM)
- TCAF2: (cell type enhanced, 18.6 nCPM)
- TCF19: (cell type enhanced, 5.0 nCPM)
- TCF7L1: (cell type enhanced, 432.9 nCPM)
- TEN1: (cell type enhanced, 5.6 nCPM)
- TESK2: (cell type enhanced, 27.4 nCPM)
- TGFBR1: (cell type enhanced, 288.6 nCPM)
- THNSL1: (cell type enhanced, 4.6 nCPM)
- THSD7A: (cell type enhanced, 1063.7 nCPM)
- THTPA: (cell type enhanced, 3.0 nCPM)
- TIGAR: (group enriched, 31.4 nCPM)
- TIGD5: (cell type enhanced, 2.9 nCPM)
- TIMM22 (translocase of inner mitochondrial membrane 22): (cell type enhanced, 10.2 nCPM)
- TIMM23B: (cell type enhanced, 90.9 nCPM)
- TLCD2: (cell type enhanced, 5.2 nCPM)
- TMC4: (cell type enhanced, 60.7 nCPM)
- TMEM102: (cell type enhanced, 2.4 nCPM)
- TMEM169: (cell type enhanced, 25.1 nCPM)
- TMEM217: (cell type enhanced, 5.2 nCPM)
- TMEM238L: (group enriched, 21.1 nCPM)
- TMEM51: (cell type enhanced, 186.6 nCPM)
- TMEM72: (cell type enhanced, 37.8 nCPM)
- TMT1A: (cell type enhanced, 39.1 nCPM)
- TMTC2: (cell type enhanced, 856.0 nCPM)
- TNFRSF14 (TNF receptor superfamily member 14): (cell type enhanced, 30.6 nCPM)
- TNK1: (cell type enhanced, 3.0 nCPM)
- TNKS: (cell type enhanced, 192.7 nCPM)
- TNXB: (cell type enhanced, 4.2 nCPM)
- TONSL: (cell type enhanced, 2.9 nCPM)
- TOP3A: (cell type enhanced, 16.6 nCPM)
- TOP6BL: (cell type enhanced, 583.8 nCPM)
- TOPORS: (cell type enhanced, 14.6 nCPM)
- TOX: (cell type enhanced, 603.5 nCPM)
- TOX3: (cell type enhanced, 484.7 nCPM)
- TPBG: (cell type enhanced, 23.9 nCPM)
- TPCN1: (cell type enhanced, 318.8 nCPM)
- TPD52L2: (cell type enhanced, 26.2 nCPM)
- TPTE: (cell type enhanced, 1.6 nCPM)
- TPTEP2-CSNK1E: (cell type enhanced, 120.2 nCPM)
- TRABD2B: (cell type enhanced, 133.0 nCPM)
- TRIM2: (cell type enhanced, 223.1 nCPM)
- TRIM26: (cell type enhanced, 46.3 nCPM)
- TRIM27: (cell type enhanced, 31.8 nCPM)
- TRIM73: (cell type enhanced, 20.1 nCPM)
- TRPV4: (cell type enhanced, 107.8 nCPM)
- TRPV6 (transient receptor potential cation channel subfamily V member 6): (cell type enhanced, 28.1 nCPM)
- TSEN34: (cell type enhanced, 8.7 nCPM)
- TUBB: (cell type enhanced, 43.4 nCPM)
- TUBGCP5: (cell type enhanced, 33.9 nCPM)
- TWSG1: (cell type enhanced, 203.8 nCPM)
- UGT2B7: (cell type enhanced, 206.4 nCPM)
- UGT3A1: (cell type enhanced, 36.0 nCPM)
- UMAD1 (UBAP1-MVB12-associated (UMA) domain containing 1): (group enriched, 223.1 nCPM)
- UNC13C: (cell type enhanced, 276.8 nCPM)
- UNC93A: (group enriched, 36.4 nCPM)
- UTP14C: (group enriched, 8.1 nCPM)
- VARS2: (cell type enhanced, 7.5 nCPM)
- VASN: (cell type enhanced, 23.6 nCPM)
- VAV2: (cell type enhanced, 219.3 nCPM)
- VEPH1: (cell type enhanced, 228.6 nCPM)
- VPS11: (cell type enhanced, 9.0 nCPM)
- VPS52: (cell type enhanced, 17.3 nCPM)
- VPS53: (cell type enhanced, 173.6 nCPM)
- VWA5B1: (cell type enhanced, 52.7 nCPM)
- VWA7: (cell type enhanced, 2.4 nCPM)
- WASHC1: (cell type enhanced, 125.2 nCPM)
- WDFY1: (cell type enhanced, 41.0 nCPM)
- WDR27 (WD repeat domain 27): (group enriched, 90.8 nCPM)
- WDR72: (cell type enhanced, 329.5 nCPM)
- WHR1: (cell type enhanced, 12.1 nCPM)
- WNT9B: (cell type enriched, 64.0 nCPM)
- XKR6 (XK related 6): (cell type enhanced, 199.4 nCPM)
- XKR9: (cell type enhanced, 4.1 nCPM)
- XNDC1N: (cell type enhanced, 74.7 nCPM)
- ZBTB22: (cell type enhanced, 3.5 nCPM)
- ZBTB4: (cell type enhanced, 59.2 nCPM)
- ZC3H11B: (group enriched, 4.7 nCPM)
- ZFTRAF1: (cell type enhanced, 25.8 nCPM)
- ZKSCAN7: (cell type enhanced, 6.9 nCPM)
- ZNF100: (cell type enhanced, 41.5 nCPM)
- ZNF197: (cell type enhanced, 25.0 nCPM)
- ZNF208: (cell type enhanced, 90.4 nCPM)
- ZNF229 (zinc finger protein 229): (cell type enhanced, 7.8 nCPM)
- ZNF251: (cell type enhanced, 59.8 nCPM)
- ZNF311: (cell type enhanced, 3.6 nCPM)
- ZNF345: (cell type enhanced, 35.3 nCPM)
- ZNF365: (cell type enhanced, 3.5 nCPM)
- ZNF486: (cell type enhanced, 39.5 nCPM)
- ZNF497: (cell type enhanced, 6.3 nCPM)
- ZNF500: (cell type enhanced, 14.4 nCPM)
- ZNF501: (cell type enhanced, 3.2 nCPM)
- ZNF502: (cell type enhanced, 5.4 nCPM)
- ZNF512: (group enriched, 43.7 nCPM)
- ZNF546: (cell type enhanced, 14.0 nCPM)
- ZNF619: (cell type enhanced, 2.3 nCPM)
- ZNF623 (zinc finger protein 623): (cell type enhanced, 12.6 nCPM)
- ZNF675: (cell type enhanced, 86.3 nCPM)
- ZNF676: (cell type enhanced, 17.2 nCPM)
- ZNF707: (cell type enhanced, 6.6 nCPM)
- ZNF71 (zinc finger protein 71): (cell type enhanced, 4.5 nCPM)
- ZNF721 (zinc finger protein 721): (cell type enhanced, 162.6 nCPM)
- ZNF727: (group enriched, 17.8 nCPM)
- ZNF728: (cell type enhanced, 11.6 nCPM)
- ZNF780B: (cell type enhanced, 67.2 nCPM)
- ZNF836: (cell type enhanced, 15.5 nCPM)
- ZNF844 (zinc finger protein 844): (cell type enhanced, 19.6 nCPM)
- ZNF85: (cell type enhanced, 14.6 nCPM)
- ZNF852: (cell type enhanced, 6.5 nCPM)
- ZNF90: (cell type enhanced, 39.1 nCPM)
- ZNF99: (cell type enhanced, 8.4 nCPM)
- ZNHIT3 (zinc finger HIT-type containing 3): (cell type enhanced, 9.0 nCPM)
- ZPLD1: (cell type enhanced, 45.9 nCPM)
- ZSWIM4: (cell type enhanced, 21.4 nCPM)

Gene class: Elevated expression in Renal collecting duct principal cells (cell type)
